Organism: Homo sapiens
Source: Harmonizome dataset HPO Gene-Disease Associations
Set type: phenotype
Association: gene-phenotype associations by mapping disease genes to disease phenotypes
Measurement: association by data aggregation

Genes (24):
- ALDH1A3 (aldehyde dehydrogenase 1 family member A3)
- B3GALNT2 (beta-1,3-N-acetylgalactosaminyltransferase 2)
- CASK (calcium/calmodulin dependent serine protein kinase)
- CRPPA (CDP-L-ribitol pyrophosphorylase A)
- DDHD2 (DDHD domain containing 2)
- ELP4 (elongator acetyltransferase complex subunit 4)
- FGFR1 (fibroblast growth factor receptor 1)
- GALNTL5 (polypeptide N-acetylgalactosaminyltransferase like 5)
- GLI2 (GLI family zinc finger 2)
- HESX1 (HESX homeobox 1)
- LHX3 (LIM homeobox 3)
- LHX4 (LIM homeobox 4)
- OTX2 (orthodenticle homeobox 2)
- PAX6 (paired box 6)
- POMT1 (protein O-mannosyltransferase 1)
- POU1F1 (POU class 1 homeobox 1)
- PROKR2 (prokineticin receptor 2)
- PROP1 (PROP paired-like homeobox 1)
- PTF1A (pancreas associated transcription factor 1a)
- SCN8A (sodium voltage-gated channel alpha subunit 8)
- SOX2 (SRY-box transcription factor 2)
- SOX3 (SRY-box transcription factor 3)
- TUBA8 (tubulin alpha 8)
- WNT3 (Wnt family member 3)

Gene set: optic nerve hypoplasia
Underdevelopment of the optic nerve. (Human Phenotype Ontology, HP_0000609)
Link: http://compbio.charite.de/hpoweb/showterm?id=HP:0000609
